Disease: ADAM9-related retinopathy
Species: Homo sapiens
Database: GenCC gene-disease validity submissions
Identifier: MONDO:0800398

Genes (1):
- ADAM9 (ADAM metallopeptidase domain 9): definitive (autosomal recessive, ClinGen) PMID:11162558 PMID:11581183
